Organism: Homo sapiens
Source: Enrichr library Orphanet Augmented 2021
Set type: genes associated with a disease
Resource: http://www.orphadata.org/

Genes (101):
ABCE1, ACTL6A, BRIX1, CCNB1, CCT2, CCT4, CCT5, CCT6A, CCT8, CDC23, CEBPZ, COPB1, COPB2, CPSF3, CSE1L, DARS2, DCAF13, DCUN1D5, DDX1, DDX21, EBNA1BP2, EIF2S1, EIF2S2, EIF3M, EPRS1,
ETF1, FARSB, G3BP1, GARS1, GART, GLO1, GLRX3, GNL2, GNL3, GNPNAT1, GTPBP4, HMMR, HSPD1, IARS1, ILF2, INTS13, KARS1, MAK16, METAP2, MMADHC, MRPL13, MRPL3, MRPL47, MRPS35, MTCH2,
MTIF2, MTREX, NAA15, NDC1, NIFK, NOC3L, NOL10, NOL11, NPM1, NUDCD1, NUP37, OLA1, PAK1IP1, PDIA6, PPIA, PRPF4, PSMA3, PSMA4, PSMC2, PSMD1, PSMD12, PSMD14, PUM3, PUS7, PWP1,
RAN, RARS1, RIOK2, RPE, RPF2, RPP40, SERBP1, SNRPE, SPDL1, SRP72, SSBP1, SSR3, STT3A, TARS1, TCP1, TIMM23, TMA16, TOMM5, TRMT10C, TSR1, UTP15, WDHD1, WDR36, WDR43, XRCC5,
ZWILCH

Gene set: RARS-related autosomal recessive hypomyelinating leukodystrophy ORPHA:438114
